# Vulto-van Silfout-de Vries syndrome

Organism: Rattus norvegicus
Source: Alliance of Genome Resources disease annotations
Evidence codes: IEA electronic annotation

An autosomal dominant intellectual developmental disorder characterized by delayed psychomotor development, poor expressive speech, and behavioral abnormalities that has material basis in an autosomal dominant mutation of the DEAF1 gene on chromosome 11p15.5.

Associated genes (1):
- Deaf1 (DEAF1 transcription factor): implicated via orthology, IEA based on DEAF1 (Hsa)

Identifier: DOID:0070054
Synonyms: autosomal dominant mental retardation 24; autosomal dominant non-syndromic intellectual disability 24; IDDISBAS; intellectual developmental disorder with impaired expressive speech and behavioral abnormalities, with or without seizures; INTELLECTUAL DISABILITY, AUTOSOMAL DOMINANT 24; MRD24
Parent terms: is a autosomal dominant intellectual developmental disorder
